# glycogen (starch) synthase activity (GO:0004373)

Organism: Mus musculus
Source: miEAA, GO Annotations indirect mature

microRNAs (3):
mmu-miR-122-5p, mmu-miR-1251-5p, mmu-miR-335-3p
